GO term: protein folding chaperone
Species: Nakaseomyces glabratus CBS 138
Database: Gene Ontology annotations
Description: Binding to a protein or a protein-containing complex to assist the protein folding process.
Identifier: GO:0044183
Synonyms: protein binding involved in protein folding
Parent terms: is a molecular_function
Child terms with annotated genes: ATP-dependent protein folding chaperone (22)
Aspect: molecular function
Evidence codes: IEA electronic annotation

Genes annotated directly (1):
- HSP10 (Hsp10p): enables, IEA

Further genes annotated to more specific terms (22):
- SSE1
- CAGL0F07887g
- CAGL0G04367g
- SSA1
- CAGL0G06908g
- KAR2 (Hsp70 family ATPase KAR2)
- SSB2 (Hsp70 family ATPase SSB2)
- SSB1 (Hsp70 family ATPase SSB1)
- CAGL0I04598g
- CAGL0I01496g
- HSC82 (Hsp90 family chaperone HSC82)
- CAGL0I03322g
- CAGL0F00539g
- HSP60 (chaperone ATPase HSP60)
- CAGL0G04917g
- CAGL0F06369g
- SSA3
- CAGL0L08272g
- PDR13
- CAGL0I03762g
- CCT8 (chaperonin-containing T-complex subunit CCT8)
- CAGL0G08272g
